# Cleft hard palate

Organism: Homo sapiens
Source: Human Phenotype Ontology gene annotations

Genes with this phenotype in their diseases (3):
- AMMECR1 (AMMECR nuclear protein 1): midface hypoplasia, hearing impairment, elliptocytosis, and nephrocalcinosis (OMIM:300990, 1/1)
- ZEB2 (zinc finger E-box binding homeobox 2): Mowat-Wilson syndrome due to monosomy 2q22 (ORPHA:261537, very rare); Mowat-Wilson syndrome due to a ZEB2 point mutation (ORPHA:261552, very rare)
- TP63 (tumor protein p63): Limb-mammary syndrome (ORPHA:69085, occasional)

Further genes annotated to more specific terms (70):
TBX1 PIEZO2 TCTN3 RNU4ATAC CDC6 HYLS1 GDF11 SET FKRP PRR12 B4GAT1 ORC1 B3GALNT2 DHCR24 SIAH1 DGCR8 SON GNPAT FKTN POMGNT1 DGCR2 WBP11 POMGNT2 BCOR HYAL1
DGCR6 GMNN PPP2R5D ZMPSTE24 ORC6 FOXP2 RXYLT1 RPS23 SOX6 PRKAR1B COL4A1 SIX3 PTDSS1 ESS2 HAAO SMAD4 SOX9 BICRA KRAS SMCHD1 MAP2K2 RAD21 POMT1 CRPPA STAG2
DAG1 CTNNB1 KAT6B LARGE1 POMT2 HS2ST1 CDC45 KIF7 BRAF MAP2K1 KAT5 ORC4 CDH11 LMNA POMK COL2A1 AMER1 CARS1 CDT1 CUL3

Identifier: HP:0410005
Synonyms: Cleft bony palate; Cleft of hard palate
Parent terms: is a Cleft palate; is a Abnormal hard palate morphology
Child terms with annotated genes: Submucous cleft hard palate (72); Submucous cleft of soft and hard palate (2)
